Set: genes closest to lead SNPs from Neale analysis of UKBB self reported hypertension data
Species: Homo sapiens
Database: Enrichr library Enrichr Users Contributed Lists 2020
Set type: gene lists contributed by users
Resource: https://maayanlab.cloud/Enrichr

Genes (246):
RORA, NAV1, GTF2IRD2B, BICC1, PAQR5, TRIM49C, JAG1, ZNF318, LIMA1, NPNT, MRAP, COPS4, HNF4G, PKHD1, SLC35F1, USP38, ZDHHC18, FGF5, KCNK2, RAD51B, SLC25A37, WT1, HLA-DQB1, CMIP, REXO1,
WNT3A, HSD17B12, DPYSL2, HOXC4, MECOM, COL4A1, SLC6A8, AXIN1, PRKD3, NCALD, TMEM161B, HOXA13, STAG1, EBF2, NFATC2, THADA, GIT2, NMT1, TBXAS1, PDE10A, KCNK5, MADD, KCNK3, TRIM77, SH3TC2,
KDM2B, TCF21, RSRC1, SWAP70, FTO, PPP1R1C, ADRA1D, INPP5A, FGFR2, CWF19L2, MC4R, TRIM43B, HLX, SOX6, RUNX3, CLCN6, TBC1D19, HSF5, CSK, NR3C2, CACNA1D, NDP, RSPO3, VDR, NRIP1,
NSD1, PDILT, TBX2, RRAS, MYO9B, AKR1B15, IRAK1BP1, SBF2, NAA16, FOSL2, TRIM49D1, PLCE1, TRIM49D2, GTF2IRD2, JPH2, TRIM64, CACNB2, ATF1, WNT2B, PURG, ATP2B1, SETBP1, TP53INP1, CYP11B1, ARHGAP42,
PKP4, SLC7A1, METTL4, MEX3C, OR5W2, MRAS, TRIM49B, ABHD17C, OR5B12, SGCG, OR4C12, ADO, REEP3, PDE3A, ADRB1, TBX3, SIK1, DBH, NEGR1, ZBTB10, ATG7, NGF, LRRC55, RIMKLB, NOS3,
SERPINI1, SVEP1, INSR, CDC25A, SEC61A1, UBAP1, SNX16, TRIM64B, ADH1B, PRSS36, SLC4A7, DPEP1, CYP11B2, UBN1, PCDH18, PTPRJ, SYT14, OR4A8, NAA60, BAHCC1, ZBTB46, SOX7, PIK3CG, GOSR2, HSPA4,
FGF9, LSP1, MSL2, RPH3A, PLCB1, ZNF831, ADH1C, KLF14, ADCY9, FHL5, HRCT1, PODXL, SLC9B1, OVOL1, SLC4A10, TRIM66, IRF1, NT5C2, CCDC170, TRIM36, EBF1, ZNF184, LRRC10B, FBN2, ENPEP,
ACOX1, RGS7BP, PPT2, RXFP2, HIVEP3, CDC73, CYP2C19, AGT, TERT, SH2B3, NAA25, PRDM6, PIP4K2B, SLC30A5, TFAP2B, RYK, ACE, JARID2, TNKS, C1GALT1, ZNF423, EXD1, SOS2, CYP2C18, TBC1D1,
BANK1, FIGN, PLEKHG1, MAD1L1, SIK2, NPR3, TRIM64C, ADK, TRIM51, OR4A5, SORCS3, RGL3, ZC3HC1, PRL, AKR1B10, PTEN, TMEM219, BAG6, FOXP2, SPDYE4, ADH1A, ERI1, CYP2C9, TRIM49, TSC22D2,
NIN, HIC1, LFNG, DLG2, PRKAG2, EFR3B, CASZ1, TRIM43, GTF2B, RERE, GATA4, TRIM51G, ZFPM2, TMEM72, HLA-DQB2, SNTG1, NPR1, FURIN, LCORL, RASIP1, ZZEF1
